# bone structure disease

Organism: Caenorhabditis elegans
Source: Alliance of Genome Resources disease annotations
Evidence codes: IEA electronic annotation

A bone disease that has material basis in an abnormality in the location or function of the skeletal structure.

Associated genes (1):
- F26E4.7 (FAS1 domain-containing protein): implicated via orthology, IEA based on Postn (Mmu)

Further genes annotated to more specific terms (49):
sulp-4 gsk-3 fkb-7 pax-3 osm-9 elpc-1 tph-1 unc-54 ced-2 sulp-3 klo-2 snf-5 snf-7 nob-1 srdf-3 bec-1 zipt-16 nfi-1 snf-2 ptp-2 sulp-2 zipt-15 rnt-1 exc-7 atg-7
zmp-5 mua-3 yap-1 fln-1 rin-1 cri-2 lgg-2 T22D1.5 klo-1 gon-1 sulp-5 dpy-19 myo-3 egl-15 myo-2 dhs-29 prmt-5 php-3 hif-1 ocr-4 F47G4.4 F43B10.1 zmp-6 myo-5

Identifier: DOID:0080010
Synonyms: ABNORMAL BONE STRUCTURE
Parent terms: is a bone disease
Child terms with annotated genes: scoliosis (33); bone deterioration disease (11); spondylosis (6); spondylolysis (4); Spinal Curvatures (35)
